# POU5F1 (POU class 5 homeobox 1) (part 2 of 9)

Organism: Homo sapiens
Source: GTRD 20.06
Method: at least one ChIP-seq meta-cluster of the factor in the promoter, -1000 to +100 bp from the transcription start site

Bound genes, continued:
IK ENSG00000251301 PPP6R2 ZNF559-ZNF177 ENSG00000214999 ENSG00000248521 LINC00173 RRP7A ZNF627 RNA5SP36 PRR13 POU2F1 ENSG00000227398 ZSCAN26 SNX18 ENSG00000279106 NRBP1 ENSG00000250195 GUCY1B2 HIC1 DISP3 AC015908.3 JTB ENSG00000198788 ENSG00000260213
TMEM70 DIDO1 PTGDS TBC1D13 PRKCQ STAM2 PTGR3 COMT PTPRK FLYWCH1-AS1 RPSAP71 NET1 AC106795.3 AC137735.1 RNU6ATAC37P TRAJ56 PAX7 ZDHHC13 MRPL57 MIR6782 RPL21P135 SAXO4 C11orf58 ENSG00000263063 IQGAP3
RNU6-1224P LSM4 ENSG00000249776 ENSG00000280015 ADSS1 ENSG00000213016 H1-4 CDC5L ABHD5 ISL1 STX3 UBR5 SMC4 ENSG00000276229 WFDC11 TTLL12 CU104787.1 LINC02674 RNU6-942P ETFA GLIPR2 RFXANK AC127496.5 IER3IP1 RIC3
ENSG00000146147 RPS19BP1 IRF6 ENSG00000227634 SDHAF1 SEMA6A COPS6 PPP4R3B ENSG00000215388 LOC124904498 MTHFR CNPY3 DPH5 MARCHF6 LGALS12 PCDHAC1 ENSG00000235746 AC078929.1 LINC00678 MCTP2 LOC100507336 SSH3 MBD2 FLNA ENSG00000264589
RSPH9 FADS3 ENSG00000255104 ENSG00000253553 ELOVL3 BANCR AC005224.2 ENSG00000100101 DCAF10 COX8A TMEM208 PRKAR2B HMGB1P23 NME8 ENSG00000279635 GPATCH2L KCNH7 OPLAH CEP112 GSTP1 AL445685.1 BICDL1 RNU6-42P CASC18 MIR7153
AC027243.2 FSIP1 AKIP1 POP1 RNU6-1104P HMGCLL1 VPS35 ENSG00000261514 CSF2RBP1 SLC25A3P1 ENSG00000257924 ENSG00000236549 AC099550.1 ZNF682 PXDNL SMARCD1 DNAJA2 CDA THBS1 SPOCD1 TOP3A MIR181D ENSG00000237844 USP24 PTRH1
SCMH1-DT SNAI3-AS1 PTGS2 ENSG00000260729 DOK5 SUGT1P4-STRA6LP-CCDC180 CACNA1G-AS1 HSPD1P14 DDAH1 ZNRF1 ASCL2 WDR93 ENSG00000224040 EHMT1 SHISAL2B MGC27382 STIM1-AS1 ENSG00000258859 ENSG00000264668 ANKRD46 CEACAM3 GUCY1A2 AL034546.1 RNA5SP382 ENSG00000258507
LOC105370455 TIGIT RPL13AP26 WDR44 AD000671.3 KLRF2 RNU6-604P ENSG00000231655 DRD2 ENSG00000260068 PYGO1 ZNF177 LOC105377329 PIN1 ZNF225-AS1 HSD17B4 ENSG00000228132 PPP1R11 SND1 H1-2 REXO5 ST3GAL6 DENND5B-AS1 ANGEL1 ID2
MTRF1L GPIHBP1 BMAL2-AS1 ENSG00000273184 TENM4 FGF22 AC115622.1 ENSG00000235040 ENSG00000283162 PCLAF FBXO36 ART3 RNU1-1 FGF13 PERP ENSG00000276486 EIF3KP3 ENSG00000258563 SLC2A5 RPS11P7 SPO11 ACAD10 CSNK2A2 BCL11B NR2C1
SGTA ANKRD13A AL049536.1 BMP1 PRAMENP OR1E1 HTR6 ILDR1 AC018761.1 LINC03100 EPIST ENSG00000275468 TIMCC ENSG00000249332 KLF3 RPL23AP57 AL157392.3 NXPH1 ENSG00000270394 SERPINB9 ENSG00000258091 AL157834.1 DOK1 MTMR10 ENSG00000248909
ARHGAP4 HOMER3 SKIC3 VSTM2B MIR4804 ENSG00000254406 AC124067.4 ZNF428 AC021594.2 AC021188.1 ADAT2 SCG5-AS1 LOC107984948 EIF1AX LETMD1 ZMAT5 AC023790.2 FECH SLX4IP MORC3 TUBGCP5 OPA1-AS1 TRIP10 CLCN1 AMN
ENSG00000250264 MAFA IGSF6 SANBR NHSL3 MIR4710 LRRC63 ENSG00000250299 LINC00635 MIR4537 KRTAP2-5P ENSG00000268455 ENSG00000215007 LINC01056 ZNF2 RBBP9 EVA1A SEC63 AC008738.2 ENSG00000228262 KCTD14 MTO1 NOTCH3 ENSG00000228242 SUSD3
BRINP1 BLTP1 CEBPG MIR4697HG AC006026.3 GRK5 LPCAT1 ENSG00000269069 NOP56 ZDHHC9 LMNA AARD DNAJC19 FAM174C SNRNP25 GNA13 SPATA19 SPINDOC DERL1 NCOA4 RPL10AP2 ANKRD24 DEPP1 RNU6-1200P ENSG00000253819
FURIN ENSG00000276520 BEX4 AC011815.2 ZNF706 LOC100419928 ALDH16A1 SHCBP1 METTL9 MYL6B RRAGA GSTCD LINC00339 ADH5P5 CSNK1A1 AP001453.1 TBC1D4 RN7SL484P RIMS3 RICTOR RNF19A CLDN10-AS1 CFAP298-TCP10L ENSG00000232953 ARHGDIA
OTUD3 MXRA8 CORO7 RNU6-758P ENSG00000269026 ENSG00000259144 ENSG00000228998 ZNF419 LNCATV SLC9A9 ENSG00000235079 SCNN1A EBF4 EEF1E1 PKDCC LINC02684 ENSG00000184220 MFN1 MIGA2 PTPA TMC6 IFI44 ENSG00000283411 DRC8 ENSG00000255499
RNU6-1280P RNA5SP202 CYP26B1 HEATR4 H3-3A TTLL5 LINC03057 KIF5C ENSG00000231154 ENSG00000242529 KHSRP SRRM1 CCL25 KRT39 ENSG00000260148 C1orf56 ERG28 SYNM CTNNB1 TMEM187 RUFY1 AC074099.1 PAWR WDR41 RNU6-112P
ENSG00000243498 MT-CO2 PBRM1 MAP2 SYNPR PNRC2 LINC00472 KRTAP1-3 CCT8 FUT6 ENSG00000229661 IFI30 ENSG00000258960 FMN2 DOCK7 AC006994.2 WIPI1 GPBAR1 XXYLT1-AS2 AC011483.1 DHH-AS1 LINC02563 PLEKHF1 SGPL1 USP5
H3C1 B3GNT2 C1QL1P1 MYO1G XAGE3 ENSG00000236086 C1orf198 TOGARAM2 ENSG00000236008 BHLHE40 LINC01487 ZNF556 MIR3659 PNRC1 PPP1R11P2 HLTF FAU COPG2 DHRS9 SNX6 RASA4B ENSG00000226510 ENSG00000240429 ULBP3 XXYLT1
ZNF697 YBX1 UBA52 TCP11L1 MGRN1 ENSG00000271196 AP001972.1 SPTLC2 AL591030.1 XPO6 LINS1 RMDN1 NRXN1-DT TNFAIP2 NFKBID ENSG00000270435 B9D2 GNB1L TMEM128 PRKG2 CYP1B1 CLCN4 NDC80 ZNF808 RCAN2
TDH ESAM-AS1 AC017104.1 EMX1 NALCN ENSG00000158747 MIR219A2HG ANAPC2 PPARD EIF3I TNNT2 RPL21P61 TOMM22 LINC02395 CRYL1 TBC1D30 RASGEF1B MROH8 ENSG00000273784 TMSB4X ATAT1 PCID2 MTCO1P46 IGLVV-66 RHBDD3
GALNT13 RNU5F-8P PSIP1 PELP1 ENSG00000280852 MPV17L2P1 ANAPC13 TRADD KRT13 ZFHX3 LOC100420680 RNU6-1238P GARNL3 EMILIN2 AC106886.3 FBXO27 CALCOCO2 KBTBD7 FBXO5 ARID4B BFSP1 COL4A6 PRR7 ABI2 SLC39A6
AC112220.2 RN7SL558P TMEM221 RN7SKP160 SFT2D1 ATP13A3 IFNAR2 ENSG00000253133 ATP6V0C EIF4E3 RADX ENSG00000250238 THAP7 ODAD2 PDIA6 SYT9-AS1 ENSG00000254010 ADCY10P1 SLC9B1 FANCL GULP1 CGB7 OR2G3 GET4 ENSG00000277563
TMEM169 ITGB8-AS1 ENSG00000248160 ENSG00000272617 MTRES1P2 CNOT1 ENSG00000279412 NAA10 CRYBA2 LOC124903780 NRXN2 AC093607.1 AC254633.1 ISL2 TJAP1 TMEM132C UTP18 ENSG00000258665 CASP7 ENSG00000182057 DENND4B ENSG00000248471 MAOA HSF5 MIR6772
LOC101928516 MIR320C1 CRYM HDAC1 AOX1 CDKN2AIP B3GALT9 GLUD1P3 SMPDL3A ENSG00000228791 ENSG00000185087 AARS1 ENSG00000254786 LMO1 TFAP2E-AS1 ACTN4P1 ENSG00000269721 AC092535.4 CASQ1 RASGRP3 CABYR RIBC2 SAP30L UFD1-AS1 YIPF2
AKAP5 FAM3C AUNIP ENSG00000231909 GSK3A SRPRA GCLC ENSG00000245059 BDNF-AS AC079305.1 CCNO POLR1HASP SNORD101 LIMK2 SCTR RAPSN ENSG00000199480 TNS2-AS1 C2 RNU6-136P LCA5 CPLX2 ELANE HNRNPM PAX3
RNF139-DT CACNB2 ERICH6-AS1 RHBG LOC124902596 EPHX3 SLC71A2 FDXR ENSG00000197943 LOC105371062 HCFC1R1 AC106732.1 GDF5 TAS2R18P CARD11 AP006287.2 ZNF483 TNFRSF12A ENSG00000240132 DDX5 MIR4667 TRNAU1AP LINC02029 AC092979.1 NUDT18
EBAG9P1 ENSG00000271099 GFAP ENSG00000178734 NARS1 FABP3 SLC2A3 BNC2-AS1 AP005432.2 RFC5 LOC100652960 NDUFA5 TARS2 CLVS1 XBP1 ZPBP2 RNA5SP71 PNKD CPSF1 GPD2 AHSA1 RALBP1 RNU4-25P PPP3CC ENSG00000244560
AC096536.2 USF3 CCDC163 RNF220 SECISBP2L CTC1 BLVRA VWA2 CHIT1 AC007463.1 SNRK SNORD15A JCAD HOXD1 MTM1 NIFKP3 ENSG00000278915 ARID3C ENSG00000231441 DAZAP2 DUSP15 SEC24B BRIP1 RNA5SP488 ENSG00000236698
CDK2AP1 PAX2 AC090983.1 TNFSF12 PCDH1 ARRDC5 CEP19 RN7SL556P ADCY9 ENSG00000280560 HOXD8 AL136131.3 ZNF300P1 SETD9 NRK NRM ZBED11 LOC124900312 THOC5 AP000785.1 STXBP5L RASSF3 SUGCT AC009088.3 ENSG00000166272
OR5V1 MITF ENSG00000254884 LOC105376219 THOC1 DNM1P46 MPPED1 DOCK4 RNU6-304P PAM16 ENSG00000229899 AC009163.7 SKIC8 WASF1 SRRM4 HNRNPA3 RPS15AP29 ENSG00000231436 ILF3-DT FAM169BP CDC23 XIST HDAC10 ENSG00000255885 AC135048.3
HNRNPA1 IL18 FAM86GP AC125494.1 FES TSEN54 FLOT1 PON1 AL008718.2 BARD1 ENSG00000243501 AC087392.5 RNU6-561P ENSG00000224366 STRIP1 LOC105378305 CYP51A1 ENSG00000230402 ENSG00000267203 RBM12 PSD2-AS1 DNAJC8 MIR5696 GSAP MRI1
ENSG00000271002 RPRD2 TMEM109-DT NSUN2 REEP4 MIR5708 RPL36 PLK3 RNA5SP56 ENSG00000277035 FAM229A ZNF503-AS2 PABPC4L MIR324 ENSG00000229595 ENSG00000266913 SNX2P2 ENSG00000213484 ENSG00000257818 PTOV1 RNU6-321P RPS28 RHBDF1P1 SNORA63 HMGCR
IKZF2 PRC1 VWA7 ENSG00000229407 DKFZP434A062 ENSG00000265293 SPRYD4 AP001269.4 AGBL4 ENSG00000265008 ENTPD5 SENP8 SFI1 KCNC1 MIR6165 C5orf47 RNU6-883P ENSG00000253798 MKKS LOC101927845 MELK ELK1 DRAM2 EHD1 PIGO
PGGHG CA8 ENSG00000277413 ENSG00000247317 AC068700.1 MIR3934 AC092279.1 LOC105372041 KBTBD6-DT CNRIP1 PIGQ PTPRD-DT CPNE6 ELAC1 ALDOA ENSG00000236703 ENSG00000004866 AP1S3 AL031710.2 RASSF8 ENSG00000259074 WT1-AS ENSG00000230118 MIR8077 NARF-AS2
SLC4A10 BCL2L10 OR2M4 KDM4B CFAP74 MOSPD1 TMX3 PATL1 AL035404.2 CLIP4 PHF24 YAP1 BCORL1 CSPP1 CATSPER1 NDFIP1 ENPP4 SPINT3 ENSG00000275315 FANCI GAR1-DT RBPJ AC006547.3 HMGN1P31 LOC124907880
ERCC3 AC106789.1 PRDM8 ENSG00000223815 ALOX5 STON2 SYT7 ARHGAP27P1-BPTFP1-KPNA2P3 DIS3 ENSG00000254732 AC118553.1 SOX12 WDR33 KIRREL2 RNVU1-7 ENSG00000269961 MANSC1 PDE4D AL133387.1 SUPT7L GAP43 ENSG00000261637 MIR3678 AC009097.4 MYPOP
SERTAD3 PCDH10-DT CCDC13-AS2 PLEKHA6 NTF3 PARVG CDKL3 CSGALNACT1 CYP2J2 SEMA6C LINC01259 CLCC1 PPP1R12A ABCC10 EGF ENSG00000269749 TOMM40P4 DEPTOR ENSG00000271253 ENSG00000278888 TXNDC5 NME5 PABPC3 RNU6ATAC9P F2RL2
AC016773.1 EREG ZNF174 ANK1 MIR4787 ENSG00000259595 ADAM11 NR5A1 RAD51D ARL5A ENSG00000234607 SUGT1 LRRC4C SGO2 MCRS1 AC073842.2 ENSG00000246323 HERC5 LOC101928796 NOTUM GLE1 ENSG00000283142 ABRAXAS2 VPS13D HGF
ZCCHC24 ENSG00000254727 PSTK CNTN5 NDOR1 AL355490.2 KRT73 LOC101927609 AC006483.2 MSMP RNF14 CCDC66 CALM3 HORMAD2 TRMT10A DNAJB1P2 ENSG00000211674 AC093523.1 CYP2S1 SUCO DPY19L2P5 ENSG00000258048 WDR5 NT5M HESX1
TNRC6A RNVU1-23 MYL6B-AS1 RPA3 CT62 SMOX APH1B EIF2AK3-DT NAGLU ENSG00000177173 RPL29P1 VPS13B-DT ZBTB37 LINC01148 MIR3936HG ISL1-DT LRRC31 ATP6V0D1 ENSG00000230956 CERS6 RAB11B-AS1 RNU6-1256P COPS7B RPL35AP18 RPS8P3
ZEB1-AS1 ANKRD10 MAGEB2 SAMD14 SLC38A10 GABRP LINC00106 CPZ GREB1L ENSG00000261220 AC012615.1 LOC101928450 ENTREP3 RNU6-239P AL031985.3 TRBV5-1 AL645941.1 ZNF35 LOC105372253 CCDC106 FAHD1 RSPO1 SAMD4B PVT1 THOC7
CSNK1D MAPK7 CENPX SEZ6L2 CACNA1E ENSG00000256206 CLU ENSG00000252139 EXOC7 SEMA4B Z82214.1 SEPTIN1 AC026523.1 SLCO2A1 ZYG11A ENSG00000272721 UQCRFS1-DT TNFSF15 WWTR1 ESPNL TANC1 DNAJC17 TGIF2-RAB5IF NME1-NME2 FAAP20
ENSG00000267174 MIR610 KRT8P8 ZC3H7A DRC9 PRR4 URGCP-MRPS24 AAMDC MIR4740 UPF3B GNB5 FTL HAT1 SEPTIN7P2 DRC1 LINC02815 AC009950.1 PROSER2-AS1 ENSG00000120709 ZNF546 TBC1D12 LOC100533852 SOX10 MLNR LINC00636
SCMH1 ENSG00000270299 LRP10 DTX3L TAP2 AC018904.2 DNAJB2 MATK ENSG00000234645 LINC03009 RELB KCTD10 SLC6A16 AP1G1 CD160 MTHFD2L TSNAX-DT TRBJ2-6 AHSG RFNG ENSG00000279362 HSD11B2 PHLPP1 EPM2A-DT ENSG00000231648
PNISR SNORA11 NINL PPP2R5E GON4L RNA5SP179 ENSG00000261197 MKRN7P PLXNB2 ENSG00000225510 NDUFS2 CCDC50 FXR1 RBM46-AS1 LOC100421868 AC008808.1 SBK3 TDH-AS1 AC073957.2 LIN28B HS3ST2 NDUFB3 MMP11 MIR5695 AP003396.3
LCOR ENSG00000243024 MTCH2 LINC02884 PFKFB4 AC010223.1 MTA3P1 ENSG00000270866 AGL MED28-DT FGGY DPY19L2P3 PPIL1 RN7SL44P ENSG00000219095 PTP4A2 ENSG00000248127 FOXA1 ENSG00000251548 MAN1C1 LCEP2 SEC13 LINC02893 RAD23A ENSG00000278813
AC009495.3 ENSG00000217078 ACTR2 COQ10B OVOL2 FBXO32 ENSG00000215790 FBXL19 ENSG00000183663 SLC13A4 NSDHL FBXW9 FAM120C IDH3B AC122683.1 ENSG00000258754 BLVRB GRID2IP LINC02236 FBXO16 LINC00837 ENSG00000234041 PGAP2 TENT5A SNTG1
ENOX1 GATA1 UBE2D2 PCDH17 EPHB3 MTARC2 MACROH2A2 PCDHA11 DANT2 ADIPOR1 MTF1 ENSG00000236437 AC008676.1 KCNB2 HNRNPA2B1 FKBP11 AC010300.1 ANKDD1B GNL3L ENSG00000225938 MIPOL1 PIH1D1 ENSG00000267241 NDUFAB1 VEGFA
TBC1D24 RABGEF1 PODN NPTN SLC6A13 AC084262.1 LINC03017 CCDC136 SLC9D1 TAPBP NACAD RPL23AP75 ENSG00000240535 CLP1 FAM216A ENSG00000119812 ZEB1 ENSG00000215887 ENSG00000270982 RBM41 ENSG00000271115 PDS5A AC008687.3 ENSG00000274381 SLC12A1
DISP2 SLC22A2 NAT16 ENSG00000279212 MT-ND1 SSX8P BLACE AL445248.1 PLA2G15 LETR1 CGRRF1 AC010201.1 FJX1 RNA5SP207 ENSG00000226756 RN7SKP254 AP000547.3 ZNF585A GIPC1 ENSG00000220483 LOC100422497 RNU2-60P ENSG00000264538 NPAS2 SNRPN
GJC1 KREMEN1 AC097451.1 EIF3F AL121761.1 ARL4A TCF4 CLMP KIAA1586 ENSG00000220884 AC009088.2 DNM1P49 C8orf76 AJ003147.1 PTPRM SLC39A1 ENSG00000267592 PTBP3 F13A1 RNU6-1264P ASAH2B MTND2P22 LOC124902045 SUPT20H SNORD95
NAT9 IPO7 FAH ZSWIM4 MNS1 CLEC4M ENSG00000256742 MTMR1 TKT ENSG00000260197 TEX22 LRRC8E RPL5P13 MYO7A ENSG00000258352 ENSG00000223880 UBE2D4 STX5-DT AC096564.2 ENSG00000271938 ZNF830 AC007029.1 LINC01584 VSIR PDCD6
NCR3LG1 AL359710.1 PORCN-DT ENSG00000275693 MIR5583-2 PYCR2 ENSG00000232736 CDH4-AS2 NUCB2 RND3 MTRR LOC124903667 CHTOP CDC20 ENSG00000279262 ENSG00000270275 ENSG00000258571 ENSG00000228252 SNORA5A ENSG00000245156 AL365356.3 SRGN ANP32E VLDLR ENSG00000237298
COPA DLG3 SFMBT2 LOC375196 BLM ELMO1-AS1 DPP9 SMAP1 ZNF280C SLC25A40 ENSG00000256361 BOK LPIN1 EIF6 SASH1 ACADS PTGR2 CACNA2D2 ZNF426 AC036222.1 ZNF432 CCL7 RBM6 ROR1 DNAH2
NAGPA ENSG00000151067 AC090360.1 MIATNB UBQLN1-AS1 TRIM42 ENSG00000225451 CPAP PGAM1P5 SAMD10 LPCAT2 STON1-GTF2A1L ENSG00000261054 ENSG00000250672 MTMR9 ENSG00000213755 ENSG00000261437 ENSG00000226683 RAD17 CRIPTO ENSG00000261614 CAPSL RN7SKP202 ENSG00000267640 TFIP11
POM121 CLUHP3 HDAC7 NELL2 ANKRD62 LINC00365 ENSG00000279505 ENSG00000226314 LOC105375875 AC005256.1 THAP2 TBCK ENSG00000257718 PTPRU NIPAL3 DEPDC5 RAD54L PNMA8B SSTR1 ZDHHC14 LPGAT1-AS1 SMIM13 ZC3H11B FLJ33534 KCNS3
LINC02131 BOLA2P3 MCTP1 NAAA EPHB4 LINC02439 ZNF569 SHC1 RNF148 PCAT7 PPP1R21 ENSG00000250529 TAF1D RNA5SP119 ENSG00000253172 CMTR1 USPL1 KIFAP3 ENSG00000260944 OLFML2B EBNA1BP2 MAGED1 AL109976.1 AC010729.2 TSNAXIP1
DCTN4 FAM228A CLN5 ATL2 LATS1 LOC101927269 GOLGA4 KIT HOXA2 ATP1B2 ENSG00000231840 AC005618.2 ZNF713 BBS4 FAM168B PAG1 SFSWAP UBA5 ZBTB16 C16orf86 SPRED1 LINC02506 EXOSC7 MBD6 SLC22A20P
GDF10 MIR3115 ENSG00000267905 PCSK9 NLGN1 AC092155.1 DOK6 ELP4 NOTO FZR1 TNFSF11 IQCB1 ENSG00000253364 AC009505.1 WDR38 B4GAT1-DT NELFA LOC105372132 PAK6-AS1 ZFP37 CHAD SEMA3F-AS1 AC010976.1 ENSG00000229625 ISM1
ENSG00000274116 RPS27P1 XRCC6 DNAJC3-DT CFL1 AL133551.1 GBA1LP ITGAM AL591686.1 PROCA1 LIN9 MOGAT3 MRPL55 ENSG00000197912 CDHR1 LAMB2 ENSG00000274547 PRKAR2A-AS1 MIR4462 GRAMD1C RN7SL191P TOX3 JMJD1C LOC124904671 MOV10
TUBB ENSG00000274845 MAF1 ENSG00000261002 F7 TTC6 ABHD17A COMMD3-BMI1 ENSG00000273015 HS1BP3 ENSG00000232849 IRAK1 RPL23P4 ENSG00000280177 CPEB1 LINC02103 GPR160 LOC105378464 CFAP90 WRNIP1 ENSG00000249740 PCMTD2 LINC01470 PLD3 TACO1
AC007881.2 RNVU1-19 SDHC FBRSL1 AC093904.1 RBMS2 ABR SBSN POU6F1 GPC5 LINC00939 SAMD15 ZNF473 RN7SKP16 STK4 CPVL-AS2 C8orf17 SHQ1 SURF2 TSPAN5 OLFM1 FAM131B-AS2 SNORA14B RPS4X UXT
RGSL1 AC096631.1 HSD17B1-AS1 ENDOU SLC35F1 CLDN19 CCDC18 AC008871.1 AL645608.7 DTNA-AS1 CD2BP2 KRT19P3 ENSG00000259241 AFF1 BDP1 RN7SL634P NEUROD4 CUTALP VAX2 ENSG00000229032 ZNF132 AC024267.6 PPM1E ZCCHC10 TSC22D4
ZNF688 SNORD116-5 LRRC34 CPEB3 AC074031.1 TAF5 PAFAH1B3 ENSG00000230444 ENSG00000111850 DTX3 LRBA MAPK8IP1 SLC25A42 ENSG00000281620 AP005203.1 WDR5B ZNF439 ZNF480 PTAFR ALG1 MIR548I4 STRADA CD109-AS1 POLR1H SLF2
LINC02172 SYNJ2BP-COX16 MAST2 TMEM245 ENSG00000215802 LINC01524 CRYBG2 ENSG00000255432 GTF2H1 LINC01776 ARL13B CLYBL-AS1 ENSG00000213110 RNU6-505P ENSG00000249069 MRPL18 NPAT ENSG00000261717 AP001363.2 AC011990.1 AC087289.5 ENSG00000236514 SEMA3D OLR1 PANK1-AS1
RN7SKP175 TTC9-DT IKZF3 ZNF583 CREBRF THAP4 ATP5F1D HK2-DT ENSG00000224172 ENSG00000234784 ITGB3 SUOX BANF2 ECHDC3 ALOXE3 TMEM61 GALNT6 SYDE2 SLC9A7 AC080013.5 HERPUD2-AS1 AGO2 GPR26 PSTPIP2 ZNF768
TBC1D5 ZHX2 IRX4 FRMD6-AS1 LGI1 UPF3A CERS2 ENSG00000226230 PTDSS2 ARID3B BTG1 FTCDNL1 TAGLN AL137779.1 PFDN2 ZNF787 MEGF10 SNORD12B NDUFAF2 NECTIN3 SACK1F AC233280.1 USP10 ZNF354A SMG5
PHF21B SFN LOC124904544 ENSG00000232963 RASSF2 RMND5A OCRL CFAP46 KLK10 AL031275.1 FEN1 ENSG00000258569 PABPC1L PPP5C BCL9 FYTTD1 ZNF221 PPP1R1B ENSG00000253605 TRAJ8 CBFA2T2 GNAL TNKS STRN4 MIR8061
TRPC6P9 PTPN4 SLC35A1 NTAQ1 MIR4428 KATNAL1 NOL8 ENSG00000243300 RBM34 PTPN11 AC069120.1 GNL1 MIR4424 HEATR3 FBXO8 ADGRB2 SIGIRR LOC124900339 ENSG00000236555 CIMIP6 ENSG00000224161 SRC MTND6P18 CCL19 NATD1
CSNK1G1 ARMC8 OR6C74 YJU2B DBX1 TPTE NANOS3 SLC5A3 POP7 WWC2-AS2 CENPQ SLC4A1AP SPCS3-AS1 AC106799.1 AGFG1 RALGPS1 CISH SPIDR C5orf34 GFOD2 LINC01904 SLC6A15 SLC1A6 MAP1LC3B LOC100419092
FLG-AS1 CYB5R2 ATP6V1E1 PPP2R5A CBX2 MNAT1 ENSG00000260430 SCT LGR6 PROSER1 LBX1 AC009403.2 CFAP99 RN7SKP52 AC006206.1 APIP ENSG00000214900 ZDHHC4 ENSG00000243832 MDFIC HES2 MYRF LOC104613533 CD80 AZI2
LOC100129527 RNU7-156P ENSG00000280426 RNF216P1 LEF1 RPRD1A IFT43 SNORD13 RPL21P122 ZFAS1 DPY19L2P4 ZNF20 ENSG00000271943 SLFN11 MCF2L2P1 C1orf220 ENSG00000255088 CIMIP2B NEURL1 AL691515.2 ZNF833P ZNF207 RN7SL62P LINC02537 TWSG1-DT
RN7SKP115 IKBIP LGMN PPIAP69 PGBD5 ZNF861P RPS3 ENSG00000233966 MKNK2 ENSG00000258461 NAPG LOC124902013 GABRB2 KDM3A MISP ATG12 KLF11 TIMMDC1 PPM1A ENSG00000203709 EFHD2 SBF1P1 WDR24 SMDT1 ATP5F1B
AL645608.5 AL583839.1 ENSG00000241526 ENSG00000188002 MTR MIR4733 CLCA3P ATG101 RALGPS2 MAP3K20 DUSP12 ANKRD44 GET3 ZNF487 ENSG00000260668 MRGPRE FOXD1 ASAP1-IT2 LINC02712 AC138207.4 ENSG00000254518 AL133268.2 CRMP1 NKIRAS2 MIR3621
FBXW5 KMO RPSAP7 ENSG00000280035 ENSG00000226803 RUSF1 ENSG00000111671 LOC124906685 ENSG00000232022 RABEPK C6 ARPP19 ZFP42 ENSG00000142539 ODF1 ENSG00000214289 ELP1 LINC01016 PMS1 TBX19 STIMATE-MUSTN1 DRD5 AL022157.1 RCAN2-DT TNRC18
MBOAT7 ARFGAP3 ZBTB41 SRP72 SPATC1 ENSG00000225975 SH3GL3 PAPOLG ADM2 ENSG00000237264 TBXT ENSG00000283511 FNBP1 ZNF454 CLIC5 NGLY1 ANKRD63 RN7SL762P AP3M2 SIPA1L2 RNF187 AKAP17A RFC3 BRI3BP CYKILR
CDH10 TMEM230 ZBTB20-AS1 RNU6-1096P KLF7 INPP5D AL391261.4 PCSK5 ENSG00000259859 ASAH2 GHET1 CHMP2B ZNF337-AS1 RDUR DAGLA CASP8 PTH1R NDUFAF7 GRID2 TLCD5 MYO3B BRAT1 SLC13A3 MS4A1 LOC101060199
KCNK4-CATSPERZ ENSG00000228158 SHISA9 LINC02971 BBS1 TNKS2-DT ENSG00000258982 ENSG00000274414 ETV4 POLR2J3-UPK3BL2 ALKBH8 SH2D3A TTC5 ATP5PD RAP1A MSL1 ENSG00000272916 SOFU1 MIR4755 TIMM10B RAD1 CKAP2-DT MIR4634 CALN1 LMCD1
PDCL3 MLH3 NAA25 ENSG00000231369 RNA5SP234 METTL2B ENSG00000250666 NDST4 PCOLCE OAZ3 LINC01762 CTSD MIR193A SNORD50B MECOM ZNF367 CXCR2 WIPI2 KPNB1 CHODL CISTR ENSG00000255519 PEA15-AS1 SPATA41 INTS1
LOC124900638 AC025465.3 LINC02282 CBX8 HDGFL3 TXNL1P1 ZNF443 PPP5D1P RPL35AP FOXP4 NUP98 CCDC162P TMEM185B SLF1 IGLV2-33 TOGARAM1 CDC14B ENSG00000249152 ENSG00000280414 IFFO1 AC104316.2 AC090220.1 YWHAE CCT5 DPPA3P6
RASGRF2 LOC105370792 ENSG00000278980 SIRT6 NOP10 WDR11 MAIP1 LIME1 C10orf67 MANEALP1 FIZ1 RPL13AP14 SEPTIN6 RASSF3-AS1 MAST4 SGO1 SLC35E2B IL17RE TARID SYCE3 ATP6V0CP3 RNU6-1081P SBDS ENSG00000258748 AC008079.1
C17orf67 RTN4R SELENOTP2 AL449423.1 AL049569.1 LRIG2-DT PSMD7-DT MSH5-SAPCD1 MRPL52 JPH1 LOC101927344 STK38L ENSG00000268364 TEX38 PCDH19 RNU6-1242P DLX2-DT SEPTIN10 ENSG00000204060 ZNF816-ZNF321P TROAP COPB1 SDK1 KIZ ENSG00000232378
BOD1 C11orf52 PDGFA RN7SKP58 PRR5 PCYT1A AS3MT C1GALT1C1L LRRC28 TIMP2 MICALL1 MIMS2 LOC105379051 EPSTI1 CLIC4 CLN3 TTC1 AL139002.1 KCTD15 CCDC169-SOHLH2 RNU6-101P COL5A1 ENSG00000224441 ENSG00000282988 AP000697.1
ENSG00000275372 ENSG00000239944 MPND POLG-DT FBXO9 SLC39A10 TGFBRAP1 ROR1-AS1 PIGT AL049748.1 GAPDHP53 MEIS1 AC021739.5 ENSG00000231802 ENSG00000283563 AC022034.3 ENSG00000258611 EPHA5 ENSG00000226864 KRT18 DDX24 TLE4 SUSD4 NKD2 LOC124902752
AC011445.2 ENSG00000280734 MTMR11 CARM1 ENSG00000063587 GEMIN8 RNU6-160P ZDHHC22 COG4 PIP4K2C NCKAP5 CAPN12 ENSG00000269019 TRIM68 MIR4281 TMEM9B ENSG00000258376 RGL1 AC003685.1 LOXHD1 ZNF234 ENSG00000256987 BRD9P1 PDZD7 PIRT
FLVCR1 HEY2-AS1 ENSG00000227722 LOC101927661 ENSG00000218980 MT-TC TRIM22 AL354733.2 ELOA-AS1 PRXL2A ACTR3C SLC35D4 ENSG00000231762 NHS RMND1 ENSG00000213409 ALPK2 MTATP6P3 Z69720.1 TMEM254 MIR6807 KRT87P OTULINL ENSG00000268133 ZNF185
IGHMBP2 AL359764.1 SARDH CRYGN ADAMTS7P1 ENSG00000280280 S100A1 PDLIM1P3 ENSG00000278526 LINC00869 QRICH2 RN7SL274P DCDC2C ENSG00000271959 DUSP19 CEP44 LUC7L2 GPATCH4 LACTB2 GMPPA DIPK1C RGS9BP RNA5SP151 LOC105370941 LINC02774
ZNF587 RNA5SP198 RNU6-275P ITSN1 PPP2R2A SYNE2 SRR TRIM23 DENND1C C8orf88 AL136301.1 PIN4 ZNF460-AS1 ENSG00000275630 DDX18 CRHBP ENSG00000256500 ENSG00000228917 MIR320A ENSG00000277542 RSPH1-DT ENSG00000270228 CRCP ENSG00000215477 RAMP1
TAF1C ENSG00000259372 LINC01668 NBEAL2 RPL35AP15 GTF3C2 MIR4274 SIX3-AS1 ENSG00000280530 ENSG00000232460 ENSG00000281676 CATIP-AS2 AC015813.1 CDK9 CIR1P3 LOC124900275 LINC00680 MAEL MISO1 ENSG00000239207 NTRK1 SRRT EIF4E2 MRPS10 CDH20
LZTS1-AS1 STX1B PINK1 MTND6P17 FAM131B C1QTNF1-AS1 ACP2 SRP14-DT AKR1E2 DNAH6 SCARB2 ARPC1A ENSG00000233806 MPDZ ZNF536 VANGL1 ENSG00000240058 MIR219A1 RIPOR3 TNC TESMIN TECR MILIP ENSG00000263307 RN7SKP153
DNAJC18 GPR137 TEFM FCHSD1 AC098934.4 LMAN1 ENSG00000253991 SLC43A1 RPS20P29 USP51 PDE2A-AS1 AC084866.2 AC098868.1 DBNDD2 HMCES SYNGR1 ENSG00000232742 CLIP2 AC131391.1 LINC01307 TTC23 CHCHD7 AL031716.1 TMEM176B RRP12
AL590714.1 LINC01844 FAM217A RHOT1 ENSG00000156273 LSM1 FAM151B ZNF747 PLEKHA1 TSLIG1 EIF4ENIF1 GMNN PRUNE1 TSGA10 ENSG00000243225 GOT1-DT EMC10 WIPF1 RNY3P10 TIMM44 TMEM35B AC009487.3 AC067817.1 FCGR1A H3Y2
ACTR10 GORAB-AS1 ENSG00000242552 EP300-AS1 RN7SKP98 ENSG00000219553 MIR759 ZNF333 OBSL1 ENSG00000257658 AC114956.1 PIK3C2A GPR6 LINC01426 TRAPPC2L SKA2 CSF2RB NCCRP1 PIGS C6orf132 CSPG4P13 UHRF2 LOC107984399 ENSG00000260413 AC114488.3
KIAA1328 PPDPF AC008906.1 OLMALINC CDH8 SMIM24 LMF2 ENSG00000226074 RBM47 ASXL1 HOMER2 ENSG00000271857 SPATA31D1 ENSG00000280272 CYCS SHD AC022447.3 RBAKDN ENSG00000213830 TINF2 ENSG00000279429 AC010761.2 ZNF225 LOC101929662 FGR
ENSG00000260352 DUOXA2 CSMD1 ENSG00000272894 ENSG00000255073 ARHGAP29 SERPING1 FOXJ2 C5orf63 SMIM15 IL20 PLEKHH1 NVL ENSG00000237274 CDKN1C TPBG ICAM5 ELP6 ENSG00000234279 TMEM60 AC091133.3 UBA6-DT ENSG00000268582 AC093459.1 SNORA19
RABL3 ENSG00000270458 AC040174.2 NADK2-AS1 ENSG00000253413 AC093732.2 ELP3 TRIP4 EFCAB14 AL358790.1 ACSS3 RO60 LOC124903398 ENSG00000268279 ENSG00000227118 ENSG00000258694 WDR97 MAPK4 ENSG00000230289 OLIG1 ENSG00000279398 ENSG00000231136 MYC ENSG00000267150 FENDRR
ENSG00000264093 ENSG00000259066 CCDC152 NUDT16 RNF122 ENSG00000251161 NMBR ENSG00000224334 NANOGP3 LOC105378066 PDGFB GASK1B-AS1 ENSG00000275106 SMCO4 LAMA5 ENSG00000260488 PDYN ZC4H2 MIR4538 PIK3R5-DT GRHPR UBE2W AQP1 AC022148.1 LGR4-AS1
PPP2R5C ROBO4 AC008991.1 KPNB1-DT MIR548AA2 TMEM132E RAPGEF5 KCNA2 GPR146 TRAM1 EBPL ENSG00000232296 PER2 MGAT5 LTA4H C9orf78 LIAS ENSG00000214192 KCNS1 AC079313.2 RGMB KATNIP AC010319.3 CNPY4 C2CD4D
MPZ IFIT3 ATP13A2 IL7 TAGLN2 CDC7 AC093292.1 MRE11 ENTPD1 EIF2B5 GOLM1 NEMP2-DT SNORD60 ZNF534 ENSG00000233396 PEX10 VCAM1 MYO18A ANKRD27 AC068134.2 ENSG00000226767 DEMA1 AC005592.1 KCNJ6 ENSG00000278020
ENSG00000226445 BLCAP LINC01101 OGFRL1 PAGE4P1 ANKAR GOLGB1 LOC100421023 LOC101928782 VPS4A ENSG00000225365 KARS1P2 TSACC ENSG00000240298 ENSG00000231566 MIEF2 AC010542.5 TRMT10C RIOX1 ZSCAN23 MIR4692 GAK AP006295.1 MIR152 LIPT1
ST8SIA5 HELLS RNF157 CNOT4 AP000936.1 MIR3189 GGA3 RNF225 CRIPTO3 TIPE1 ELOVL4 AP3B1 SMARCA4 THSD4 ZBTB39 ENSG00000215237 TSHZ3 TOP2A ENSG00000277803 LOC105370047 ACAT1 MKLN1 LOC101928446 FAM107B ZSCAN21
TCP1 PPL GMCL1 ADH5 RNA5SP256 ABHD4 ENSG00000234043 ARID4A SLC2A1 TTYH1 BCDIN3D-AS1 ENSG00000276678 HELZ ELOVL2 AC008875.1 CRYBB2P1 HAS3 IRX5 SMS CLEC2A LINC02683 AC100791.1 BCAT2 EIF3K MAP2K3
MTARC1 AC131254.2 MOBP NRXN3 H2AC16 SIX1 NEK2-DT ENSG00000247699 MIR302A ENSG00000249516 PLXNA4 KLF10 P2RY13 FOXD2 MTSS1 C1orf50 PDZK1IP1 PTGES3L TOR1AIP2 MAP3K11 MRPL45 LOC100131038 ENSG00000204894 ENSG00000246889 OR2M1P
ENSG00000271355 MALSU1 ZNF767P PCNP ENSG00000255704 RNA5SP22 RNF212B AC104961.1 FRRS1 POR TRAM2 ZNF672 TMEM74 HSPA1L AL138962.1 IFT56 PITX3 TDG RPS10P12 ZFR ENSG00000282996 LINC01144 SELENOH AC090138.1 LINC01502
AC044798.2 LRRC23 H3C12 CA11 AHR ENSG00000230385 ADORA2B TRAPPC11 ENSG00000228512 UBE2I NMRK2 BPIFA2 CHSY3 PHYH TRIT1 ZNF584 EPHA4 LANCL1 PSMD12P1 TSHZ2 AL132711.1 AL138885.2 GUCY1A1 ENSG00000277764 SCGB3A2
PCNA ENSG00000229067 SNORD108 RNU7-195P GNAZ REEP2 ENSG00000224418 CCDC90B RBBP4 OTUD6B GGCX ZNF426-DT ZC3H11A SFXN3 LY6S-AS1 ENSG00000204399 SKP1P5 DRAXIN ZCCHC2 ENSG00000224415 CNKSR3 AC113361.1 ANKRD23 KCND3 AC044849.1
ENSG00000233639 ENPP5 ENSG00000244573 ENSG00000178636 ENSG00000255595 PTGDR BNIP1 CIBAR1-DT SLC6A14P3 RNU6-80P SMARCB1 AP005202.1 HCFC2 FLT3 ZNF17 ENSG00000233723 PPP1R14B-AS1 ENSG00000279691 COSMOC ST8SIA1 FGF17 ACOT9 ENSG00000231770 KCNN3 MTUS2
ENSG00000270084 EIF3H DYNC1LI1 SREK1IP1P2 ENSG00000226419 HSPB3 ENSG00000224861 ZNF564 FNBP1L SIL1 ASIC1 ADPRS NTN4 AL133343.1 AC090922.1 ENSG00000200708 ENSG00000234036 TMEM231 RN7SL841P ENSG00000251298 TMED3 FKBP1B P3H1 CASP4LP ADGRF3
PAPPA2 ZNF283 TPTE2P7 ENSG00000265401 ZNF100 NALF2 ENSG00000258010 MMP16 SULT6B1 AL451042.1 POLE3 IQSEC3 PDCD7 RNU6-1069P PPP1R12A-AS1 RPS27AP5 PPAT VTI1A ENSG00000283338 PDSS2 NABP1 RPSAP55 ELF2 TPSP1 ING4
ENSG00000250770 RNF214 ENSG00000235994 TRIB2 TSLIG3C CSTB C6orf120 HCG25 DOLPP1 IQUB PARAIL ENSG00000182621 DNAJC16 NCSTN AP001107.2 ENSG00000233708 ENSG00000254758 RNF139 AC006450.2 AC010997.3 TSLIG3B DDA1 CXCL14 KCNC2 TRPM4
CATSPERE DAPK3 NXF1 CYRIA POLA2 PPFIA3 AC007375.3 ENSG00000204709 HOXC-AS2 BRD7 MIR3164 AC009309.1 ENSG00000280401 TPGS2 ATP5IF1 FLII GTF2IRD1P1 MRPL20-AS1 AC007278.2 KREMEN2 GPR4 RNU6-270P ENSG00000214283 COL1A2 ENSG00000248537
ENSG00000273734 CCN5 UBC GTF3C5 COA1 FAM86HP RPL7AP40 Z99916.1 PRAME-AS NLGN4Y RN7SKP266 PTPN2 ENSG00000266865 TM7SF3 AC092810.3 AL031118.1 ENSG00000272888 SLC17A9 ENSG00000235532 AC091951.2 MIDEAS-AS1 AC096736.1 CDT1 ENSG00000253294 AQP4-AS1
